Organism: Caenorhabditis elegans
Source: Gene Ontology annotations
Aspect: cellular component
Further genes annotated only to more specific terms: 1278
Evidence codes: IDA direct assay

Genes annotated directly (9):
- ced-9 (Apoptosis regulator ced-9): located in, IDA PMID:9027313
- cha-1 (Choline O-acetyltransferase): located in, IDA PMID:18041778
- fer-1 (C2 domain-containing protein;Sperm vesicle fusion protein fer-1): located in, IDA PMID:16735442
- flr-1 (amiloride-sensitive sodium channel family protein): located in, IDA PMID:21518154
- laat-1 (Lysosomal amino acid transporter 1): located in, IDA PMID:22822152
- pkd-2 (Polycystin-2): located in, IDA PMID:11553327
- rab-7 (Ras-related protein Rab-7a): located in, IDA PMID:17203072
- smf-3 (NRAMP-like transporter smf-3): located in, IDA (part of DA neuron) PMID:23106139
- unc-17 (Vesicular acetylcholine transporter unc-17): located in, IDA PMID:18041778

GO term: organelle membrane
A membrane that is one of the two lipid bilayers of an organelle envelope or the outermost membrane of single membrane bound organelle.
Identifier: GO:0031090
Parent terms: is a membrane; part of membrane-bounded organelle
Child terms with annotated genes: endoplasmic reticulum membrane (372); vesicle membrane (244); organelle inner membrane (215); extrinsic component of organelle membrane (10); nuclear membrane (46); mitochondrial membrane (271); Golgi cisterna membrane (25); trans-Golgi network membrane (5); bounding membrane of organelle (656)
